Organism: Aspergillus nidulans FGSC A4
Source: Gene Ontology annotations
Aspect: molecular function
Evidence codes: IBA biological aspect of ancestor; IEA electronic annotation

Genes annotated directly (1):
- ANIA_06643: enables, IBA; IEA

GO term: biotin synthase activity
Catalysis of the reaction: (4R,5S)-dethiobiotin + [sulfur carrier]-SH + 2 reduced [2Fe-2S]-[ferredoxin] + 2 S-adenosyl-L-methionine = [sulfur carrier]-H + biotin + 2 5'-deoxyadenosine + 2 L-methionine + 2 oxidized [2Fe-2S]-[ferredoxin].
Identifier: GO:0004076
Parent terms: is a sulfurtransferase activity
